Transcription factor: SOX21 (SRY-box transcription factor 21)
Species: Homo sapiens
Database: ChEA3, Enrichr query co-occurrence library
Content: the 300 genes that most often appear with the factor in gene lists submitted for enrichment analysis

Co-occurring genes (298):
SOX2 SOX9 FZD9 ID4 PAX6 EGR1 LRIG1 SOX11 FOS BHLHE40 NCOA3 BMP7 GJA1 LHX2 CELSR1 PTPRZ1 ZIC2 IGFBP5 FGFR3 ID1 KLF4 MRTFA FST MEIS2 TTYH1
OTX1 VSIG2 RGMA AURKB POU3F2 SFRP1 SALL3 NR2F1 SALL1 ID3 POU3F1 IRX3 ID2 GATD3 DDR2 HOOK1 DLL1 FGFR2 EMX2 POU3F3 APCDD1 SOX1 TUBB2B HEY1 HOOK2
IGFBP3 WNT7B EFNB2 NR2F2 PCDH8 CCND2 NRARP CHEK2 NTRK2 CRABP1 SHISA2 DUSP6 CA2 FOSB FOXA1 PXDN RFX4 ASCL1 CCN2 INSM1 EFNA2 HES5 MYCN EDNRB IGFBP2
SOX4 BCL11A SOX6 ZIC5 CCN1 NTN1 PCDHB16 JAG1 NR4A2 TNFRSF19 GBX2 LPAR1 HTRA1 ACKR3 INHBB DDIT4 MEIS1 CDKN1A EPHA4 GLI2 CACNA1A COL2A1 IRX2 DACH1 SFRP2
OTX2 VIM JUN TGFB2 FGFR1 EGLN3 SEMA5B PLPP3 DLEC1 DPYSL3 CCND1 PROX1 LOXL2 IRX5 CKB TINAGL1 LGALS12 ZFP36L1 RPRM TENM4 FABP7 LFNG PTN FOXQ1 NFIA
SLC16A9 FZD10 GATA3 THBS1 WNT5A GJB2 PTP4A3 DMRTA2 CLU ABCA1 GPC4 ADGRV1 GAS1 GLDC SLC7A11 SEMA6A MECOM GADD45G ADGRG1 SOX3 OSER1 SERPINE2 TOX3 AXIN2 MEGF10
TFAP2C HOPX VCAN MSI1 ARID4A MYO10 WNT4 CXXC1 ETV4 LRATD1 PROM1 ZIC1 DPYSL2 FADS1 CADPS2 TIMP3 PHLDA1 SLC1A3 FOXC1 ATF3 TXNIP LMO1 IGF2 FOXG1 SALL2
CHD6 EGR2 ALDH1A1 CYP26A1 CDH4 SORCS2 MN1 ADM CADM1 NPAS3 GLI3 DDAH1 CXCL12 APOE DLK1 LGALSL NELL2 GPRC5B NPTX1 NRCAM FZD2 NES DLX2 NFIB ETV5
PHGDH PDPN TNC EFEMP1 KLF5 FBN2 EYA2 ZFHX4 STMN2 CRABP2 DUSP4 RHBDL3 WFDC2 MYH7B DSP SCARA3 MAFB ONECUT2 FZD8 BMP4 VEGFA CDH2 PLPPR3 VAV3 LAMA1
MLF2 CSTB SP8 EPAS1 NPPC TCF7L1 CTNND2 FANCA HHAT SMOC1 TGFBI EFHD1 DLX1 PDGFRA CYP1B1 JUNB EYA1 FJX1 MSX2 CNTN1 CNTNAP2 MYC NPTX2 SORL1 TFAP2A
NEBL ADRA2A TMEM47 SGK1 EGR3 CLDN10 NIBAN1 CAMK2N1 MEST SPARC IRX1 OLIG2 CDH11 COBL PTCH1 CDH6 FZD5 LRP2 SDC4 MSX1 TAC1 EOMES GAP43 LHX5 LHFPL3
DDIT4L PCDH7 TRIL HECA CELSR2 PRDM16 DHRS3 FOXJ1 EPHB3 TCF7L2 BDNF NEFL LAMC2 CDKN1C NEFM SERPINB8 PITX2 CXCL14 PCDH1 CXCR4 RGS20 SP5 EDN1
